Human adenovirus 52 protease
Homo sapiens, Enrichr library Virus-Host PPI P-HIPSTer 2020

Set type: human proteins that interact, or are predicted to interact, with a virus or viral protein
Resource: http://phipster.org/

Genes (14):
- AP2A1 (adaptor related protein complex 2 subunit alpha 1)
- APP (amyloid beta precursor protein)
- ATM (ATM serine/threonine kinase)
- BRCA1 (BRCA1 DNA repair associated)
- DNAL4 (dynein axonemal light chain 4)
- DYNLL1 (dynein light chain LC8-type 1)
- ESR1 (estrogen receptor 1)
- GRB2 (growth factor receptor bound protein 2)
- NDUFA9 (NADH:ubiquinone oxidoreductase subunit A9)
- PCK1 (phosphoenolpyruvate carboxykinase 1)
- SRC (SRC proto-oncogene, non-receptor tyrosine kinase)
- STAT1 (signal transducer and activator of transcription 1)
- STAT3 (signal transducer and activator of transcription 3)
- UBC (ubiquitin C)
